Organism: Homo sapiens
Source: miEAA, miRTarBase mature

microRNAs (11):
hsa-miR-124-3p hsa-miR-16-5p hsa-miR-20a-5p hsa-miR-3124-3p hsa-miR-4263 hsa-miR-4282 hsa-miR-4709-3p hsa-miR-4762-5p hsa-miR-4799-5p hsa-miR-576-5p hsa-miR-744-5p

microRNA set: ALDH18A1
